Structure: muscle cell of metathoracic dorsal acute muscle 1
Species: Drosophila melanogaster
Database: Alliance of Genome Resources curated wild-type expression
Description: Any muscle cell (FBbt:00005074) that is part of some metathoracic dorsal acute muscle 1 (FBbt:00058386).
Identifier: FBbt:00000555
Synonyms: muscle cell of metathoracic dorsal internal oblique muscle 5; T3 DA1 cell; T3 dio5 cell
Parent terms: is a muscle cell of mesothoracic dorsal acute muscle 1; is a metathoracic dorsal acute muscle cell; part of metathoracic dorsal acute muscle 1

Genes expressed here (1):
- eve (even skipped): (embryonic stage 12, immunohistochemistry) PMID:10349622; (embryonic stage 13, immunohistochemistry) PMID:10349622
